# increased histone H3-K14 acetylation at telomere during vegetative growth

Organism: Schizosaccharomyces pombe
Source: PomBase single-locus phenotype annotations

A cellular process phenotype observed in the vegetative growth phase of the life cycle in which acetylation of lysine at position 14 of histone H3 in telomeric regions occurs to a greater extent than normal.

Genes whose perturbation gives this phenotype (1):
- sde2 (splicing regulator Sde2): sde2delta (deletion, Chromatin immunoprecipitation experiment) PMID:21333630

Identifier: FYPO:0003802
Parent terms: is a increased histone H3-K14 acetylation during vegetative growth
